Organism: Bos taurus
Source: Gene Ontology annotations
Aspect: cellular component
Evidence codes: IEA electronic annotation

Genes annotated directly (1):
- FARSB (phenylalanyl-tRNA synthetase subunit beta): part of, IEA

GO term: phenylalanine-tRNA ligase complex
An enzyme complex that catalyzes the ligation of phenylalanine to tRNA(Phe), forming L-phenylalanyl-tRNA(Phe).
Identifier: GO:0009328
Parent terms: is a catalytic complex; part of cytoplasm
